# vesicle organization

Organism: Rattus norvegicus
Source: Gene Ontology annotations
Aspect: biological process
Further genes annotated only to more specific terms: 324
Evidence codes: IBA biological aspect of ancestor; IDA direct assay; IEA electronic annotation; ISO sequence orthology

A process that is carried out at the cellular level which results in the assembly, arrangement of constituent parts, or disassembly of a vesicle.

Genes annotated directly (10):
- Ap3d1 (adaptor related protein complex 3 subunit delta 1): involved in, IEA
- Cd2ap (CD2-associated protein): involved in, IDA PMID:15001553
- Sar1b (secretion associated, Ras related GTPase 1B): involved in, IBA
- Snx10 (sorting nexin 10): involved in, IBA
- Snx11 (sorting nexin 11): involved in, IBA; IEA; ISO
- Sort1 (sortilin 1): involved in, IBA; ISO
- Stx12 (syntaxin 12): involved in, IEA
- Stx7 (syntaxin 7): involved in, IEA
- Syt1 (synaptotagmin 1): involved in, IEA; ISO
- Wasl (WASP like actin nucleation promoting factor): involved in, IDA PMID:20730103

Genes annotated directly: involved in, ISO (4):
Cav1, Cav2, Fnbp1l, Plekhf1

Genes annotated directly: acts upstream of or within, ISO (5):
Als2, Wdr72, Prcd, Cadps, Fbxo5

Identifier: GO:0016050
Synonyms: vesicle organisation
Parent terms: is a organelle organization
Child terms with annotated genes: phagolysosome assembly (17); vesicle budding from membrane (68); vesicle coat assembly (18); vesicle fusion (103); endosome organization (70); synaptic vesicle maturation (28); secretory granule organization (70); pigment granule organization (20); extracellular exosome assembly (1)
